Organism: Homo sapiens
Source: Enrichr library Orphanet Augmented 2021
Set type: genes associated with a disease
Resource: http://www.orphadata.org/

Genes (101):
- A4GALT (alpha 1,4-galactosyltransferase (P1PK blood group))
- ANG (angiogenin)
- ANXA2 (annexin A2)
- ARHGEF10L (Rho guanine nucleotide exchange factor 10 like)
- BCAM (basal cell adhesion molecule (Lutheran blood group))
- BNC1 (basonuclin zinc finger protein 1)
- BOK (BCL2 family apoptosis regulator BOK)
- C11orf52 (chromosome 11 open reading frame 52)
- CCN2 (cellular communication network factor 2)
- CCND1 (cyclin D1)
- CD151 (CD151 molecule (Raph blood group))
- CD276 (CD276 molecule)
- CD9 (CD9 molecule)
- CDC42EP1 (CDC42 effector protein 1)
- CDC42EP5 (CDC42 effector protein 5)
- CKAP4 (cytoskeleton associated protein 4)
- CLDN1 (claudin 1)
- CLDN23 (claudin 23)
- CTNND1 (catenin delta 1)
- CTSB (cathepsin B)
- CTSD (cathepsin D)
- CTSL (cathepsin L)
- CUEDC1 (CUE domain containing 1)
- CYFIP1 (cytoplasmic FMR1 interacting protein 1)
- DOCK1 (dedicator of cytokinesis 1)
- DSP (desmoplakin)
- DZIP1L (DAZ interacting zinc finger protein 1 like)
- EPHA2 (EPH receptor A2)
- ERBB2 (erb-b2 receptor tyrosine kinase 2)
- ETNK2 (ethanolamine kinase 2)
- EVA1A (eva-1 homolog A, regulator of programmed cell death)
- FAM114A1 (family with sequence similarity 114 member A1)
- FAM20C (FAM20C golgi associated secretory pathway kinase)
- FKBP9 (FKBP prolyl isomerase 9)
- FN1 (fibronectin 1)
- GLMP (glycosylated lysosomal membrane protein)
- GRN (granulin precursor)
- GSN (gelsolin)
- HSPG2 (heparan sulfate proteoglycan 2)
- HTRA1 (HtrA serine peptidase 1)
- IL13RA1 (interleukin 13 receptor subunit alpha 1)
- IL17RC (interleukin 17 receptor C)
- ITGB5 (integrin subunit beta 5)
- KRT19 (keratin 19)
- LAMB2 (laminin subunit beta 2)
- LAPTM4A (lysosomal protein transmembrane 4 alpha)
- LRP1 (LDL receptor related protein 1)
- MAP3K6 (mitogen-activated protein kinase kinase kinase 6)
- MFAP2 (microfibril associated protein 2)
- MMP14 (matrix metallopeptidase 14)
- MYO1C (myosin IC)
- MYOF (myoferlin)
- NDST1 (N-deacetylase and N-sulfotransferase 1)
- NECTIN2 (nectin cell adhesion molecule 2)
- NHSL3 (NHS like 3)
- NIBAN2 (niban apoptosis regulator 2)
- NID1 (nidogen 1)
- NOTCH3 (notch receptor 3)
- NYNRIN (NYN domain and retroviral integrase containing)
- OLFML3 (olfactomedin like 3)
- PDLIM4 (PDZ and LIM domain 4)
- PLD2 (phospholipase D2)
- PLOD1 (procollagen-lysine,2-oxoglutarate 5-dioxygenase 1)
- PLXNB2 (plexin B2)
- PPIC (peptidylprolyl isomerase C)
- PTGFRN (prostaglandin F2 receptor inhibitor)
- PTPRU (protein tyrosine phosphatase receptor type U)
- PXDC1 (PX domain containing 1)
- QSOX1 (quiescin sulfhydryl oxidase 1)
- RAB13 (RAB13, member RAS oncogene family)
- RHBDF1 (rhomboid 5 homolog 1)
- RHOD (ras homolog family member D)
- RND3 (Rho family GTPase 3)
- RRBP1 (ribosome binding protein 1)
- S100A16 (S100 calcium binding protein A16)
- SDC1 (syndecan 1)
- SDC4 (syndecan 4)
- SELENON (selenoprotein N)
- SEMA3F (semaphorin 3F)
- SEPTIN10 (septin 10)
- SERINC2 (serine incorporator 2)
- SERPINH1 (serpin family H member 1)
- SH3BP4 (SH3 domain binding protein 4)
- SH3PXD2B (SH3 and PX domains 2B)
- SLC2A10 (solute carrier family 2 member 10)
- SNX33 (sorting nexin 33)
- SNX7 (sorting nexin 7)
- SORBS3 (sorbin and SH3 domain containing 3)
- SPATA18 (spermatogenesis associated 18)
- SRPX2 (sushi repeat containing protein X-linked 2)
- SSH3 (slingshot protein phosphatase 3)
- STEAP3 (STEAP3 metalloreductase)
- TACSTD2 (tumor associated calcium signal transducer 2)
- TGFBI (transforming growth factor beta induced)
- TMEM51 (transmembrane protein 51)
- TRPV4 (transient receptor potential cation channel subfamily V member 4)
- TSPAN9 (tetraspanin 9)
- UBTD1 (ubiquitin domain containing 1)
- UNC5B (unc-5 netrin receptor B)
- WLS (Wnt ligand secretion mediator)
- ZDHHC1 (zDHHC palmitoyltransferase 1)

Set: Autosomal dominant Charcot-Marie-Tooth disease type 2C ORPHA:99937
